raphe
Homo sapiens, Harmonizome dataset GeneRIF Biological Term Annotations

Set type: biological term
Association: gene-biological term associations from literature-supported statements describing functions of genes
Measurement: association by literature curation

Genes (12):
- HTR1D (5-hydroxytryptamine receptor 1D)
- GAL (galanin and GMAP prepropeptide)
- HTR1A (5-hydroxytryptamine receptor 1A)
- GFRA2 (GDNF family receptor alpha 2)
- GLI2 (GLI family zinc finger 2)
- MAPT (microtubule associated protein tau)
- GFRA1 (GDNF family receptor alpha 1)
- SLC6A4 (solute carrier family 6 member 4)
- DDC (dopa decarboxylase)
- FGFR1 (fibroblast growth factor receptor 1)
- TPH2 (tryptophan hydroxylase 2)
- FEV (FEV transcription factor, ETS family member)
